# testicular cancer

Organism: Homo sapiens
Source: Harmonizome dataset GWASdb SNP-Disease Associations
Set type: disease
Association: gene-disease associations by manual GWAS curation
Measurement: genetic association by data aggregation from genome-wide association and other genetic association studies

A male reproductive system cancer that is located_in the testicles. (Human Disease Ontology, DOID_2998)

Genes (336):
KITLG, BAK1, DMRT1, CLPTM1L, ATF7IP, TERT, ITGA4, NBAS, PDE3A, PCDH11X, IFNLR1, LINC00336, ITPR3, ADD2, AKAP9, EYS, CACNA2D3, CDK14, RFWD3, PCDH9, LPP, RARS1, CALCR, MALRD1, SLC51A,
LILRB4, ARHGAP35, CLPB, DTNB, ZFAND4, CNTNAP2, PDE1A, SMAD6, AKAP13, ZC3HAV1, APP, KLHL32, PTPRJ, TRAPPC9, CPS1, TRMT2A, IL7R, CENPE, GALNT10, HSP90AA6P, PALS1, FRMD5, LOC339975, SPINT1, METTL2A,
SUPT3H, CHN2, GPR149, BSG, DERA, MAGI1, SPMIP2, AIG1, ARFGEF1, SHLD1, RYR2, GALNT1, MDGA2, MAP2, EGFR, SLC26A3, MCTP1, CADM1, PLK3, RNF144B, DNAH6, CASZ1, ITPR1, GARIN2, CDK8,
UBASH3B, ABCC6, ADAMTSL3, PXDNL, ZNF385D, CYP2C8, NRXN3, CHST11, ERBB4, TPK1, CHD9, BMPR1B, ANKFN1, ELMO1, SMAD3, MCM3AP, MAP4K4, USH2A, SUSD5, SLC6A3, COL25A1, PRICKLE1, CDH13, NOL8, KIAA1671,
CELSR1, USP45, CAPSL, PAX2, DSE, P3H2, SLX9, CSMD1, TOGARAM1, PTPRD, GRIN2B, ALPK3, DEUP1, AOX2P, KCNJ3, NRG3, LPA, FGF12, RPS6KA2, LHPP, SDHAF3, VIT, RHD, CLCN6, ITGAM,
KCNIP1, SECTM1, TMEM248, ZBTB7C, MYLK, ZNF652, SCFD2, CENPP, ZNF407, EIF2B3, KCNQ1, FMN2, DCLK1, LINC00540, FRMD4A, MEMO1, SOX5, ARMC8, AGBL1, SPAG16, RBFOX1, ADGRA3, CLSTN2, EIF2S1, TAFA5,
PELI2, CCSER1, CAMTA1, CACNA1C, CFAP43, NEGR1, DENND4B, PTPRS, PTPRK, PTCH2, ASS1, COL13A1, ESRRG, NGEF, LDB2, SRD5A3, C6orf89, TFEC, EIF3E, SEZ6L, FBLN1, TMEM87A, TSPAN15, BRD1, PTPRM,
HDAC4, TNIK, PPM1E, NMRAL2P, MICAL3, SLC8A1, TBC1D22A, MTUS2, AP1S3, CLASP2, ARHGEF3, GBA3, PRR16, DOP1A, MACROD1, KIAA1217, KIF13B, MLPH, LIMCH1, OSBPL5, RERG, GATAD2B, MIS18BP1, ZFPM2, RGS7,
ECM2, SLC39A1, PLPP3, LNX1, PCDH15, LOC339862, CADM2, UMODL1, SERPINB11, SCHIP1, SORCS1, GARIN1B, AKNAD1, ABCC11, HS3ST4, NAV2, PRKCB, WDR72, PRKG1, DMPK, PLD5, ANKS1B, WHRN, MRPL47, ELOVL6,
LAMA2, NTM, ASPA, LUZP2, SBF2, LOC728755, MAD1L1, UBE2W, ASTN2, GLIS3, IQCJ, TMEM132D, ATP6V1E1, KCNB1, SMAD7, ST8SIA6, SEMA5A, SLC24A3, TMEM183A, SPIDR, SCLT1, SEZ6, GALNT13, CDH4, GRM7,
MYO3B, ERN2, LINC00687, FAT4, RANBP1, RAD21, ATXN1, ARHGAP15, RELN, SPTBN1, MICOS10-NBL1, LRP5L, PDZRN3, FAM111B, KMO, TOX, CCDC174, MAN2B2, SCN3A, NUP160, SRGAP1, DAB1, IRAK3, DCAF4, ITGB2,
FAM163A, THADA, TRMT9B, CLOCK, NXPH1, KIF16B, GALNTL6, CLIC5, CNTN5, SEMA3E, LINC01621, CTIF, ABCC5, PELP1, ENTREP2, FGF6, SGCD, LYN, ERC2, MACROD2, HPGDS, LINC00578, NKAIN3, CD38, SCUBE1,
OSBPL1A, CSPP1, SLC9A9, SAMD3, SGK1, SNCA, SNAP25, PADI3, TMEM165, PARD3B, CFAP299, SLIT1, CFAP61, FRMD6, PITX1, UCK2, PDCL2, SLC25A44, CHD2, IKBIP, APAF1, PRDM14, ABCA8, ZFYVE1, SLC2A5,
TCF3, CPM, CACHD1, NBEA, RBFOX3, RGS5, TEX14, LIPG, EPHB2, TGFBR3, BMP6

Link: http://jjwanglab.org/gwasdb/gwasdb2/gwasdb2/go_trait/DOID:2998
